GO term: behavioral response to starvation
Species: Drosophila melanogaster
Database: Gene Ontology annotations
Description: Any process that results in a change in the behavior of an organism as a result of deprivation of nourishment.
Identifier: GO:0042595
Synonyms: behavioural response to starvation
Parent terms: is a response to starvation
Aspect: biological process
Evidence codes: IDA direct assay; IMP mutant phenotype

Genes annotated directly (7):
- SNF4Agamma (SNF4/AMP-activated protein kinase gamma subunit): involved in, IMP PMID:20862213
- trsn (translin): involved in, IMP PMID:27020744
- to (takeout): involved in, IMP PMID:10892651
- Galphao (G protein alpha subunit o): involved in, IMP PMID:22553037
- AMPKalpha (AMP-activated protein kinase alpha subunit): involved in, IMP PMID:20862213
- Arc1 (Activity-regulated cytoskeleton associated protein 1): involved in, IDA PMID:17707655
- Hsp27 (Heat shock protein 27): involved in, IMP PMID:18229455
